Organism: Mus musculus
Source: miEAA, miRWalk GO mature

microRNAs (6):
- mmu-miR-196a-5p
- mmu-miR-9-5p
- mmu-miR-124-3p
- mmu-miR-181a-5p
- mmu-miR-145a-5p
- mmu-miR-7b-5p

microRNA set: GO0010564 regulation of cell cycle process
